Gene list: regulation of DNA-templated transcription initiation
Species: Homo sapiens
Database: Harmonizome dataset GO Biological Process Annotations 2025
Link: http://amigo.geneontology.org/amigo/term/GO:2000142
Set type: biological process
Association: gene-biological process associations from curated gene annotations
Measurement: association by literature curation

Genes (11):
- BCLAF1 (BCL2 associated transcription factor 1)
- CDK4 (cyclin dependent kinase 4)
- CEBPA (CCAAT enhancer binding protein alpha)
- FOSL1 (FOS like 1, AP-1 transcription factor subunit)
- FOXO1 (forkhead box O1)
- JUN (Jun proto-oncogene, AP-1 transcription factor subunit)
- MITF (melanocyte inducing transcription factor)
- PPM1D (protein phosphatase, Mg2+/Mn2+ dependent 1D)
- SETX (senataxin)
- THRA (thyroid hormone receptor alpha)
- TWIST1 (twist family bHLH transcription factor 1)
